Organism: Sus scrofa
Source: Gene Ontology annotations
Aspect: molecular function
Evidence codes: IEA electronic annotation

Genes annotated directly (2):
- F2RL1: enables, IEA
- F2RL2: enables, IEA

Further genes annotated to more specific terms (2):
F2R, F2RL3

GO term: proteinase-activated receptor activity
A G protein-coupled receptor activity that is activated by cleavage by a serine protease, exposing a tethered ligand corresponding to the new N-terminus, which binds to the receptor and activates it.
Identifier: GO:0001648
Synonyms: protease-activated receptor activity; proteinase activated receptor activity
Parent terms: is a G protein-coupled peptide receptor activity
Child terms with annotated genes: thrombin-activated receptor activity (4)
